microRNA set: chr4 7844496 7890719
Species: Arabidopsis thaliana
Database: miEAA, miRBase Cluster precursor

microRNAs (8):
ath-MIR3932b, ath-MIR397b, ath-MIR5026, ath-MIR5996, ath-MIR841a, ath-MIR850, ath-MIR857, ath-MIR863
